Organism: Homo sapiens
Source: Enrichr library Rare Diseases AutoRIF ARCHS4 Predictions
Set type: genes associated with a disease
Resource: https://amp.pharm.mssm.edu/geneshot/

Genes (200):
A2ML1 AADACL3 ABCA12 ADGRF4 AHNAK2 ALDH3B2 ALOX12B ALOXE3 ALS2CL ANXA8 ANXA8L1 AQP3 ASPRV1 AWAT2 BPIFC C1orf116 C6orf132 CALML3 CALML5 CAPNS2 CASP14 CDC42BPG CDH1 CDH3 CDSN
CERS3 CLCA2 CLDN1 CLTB CNFN COL17A1 CRYBG2 CST6 CSTA CTC-518B2.8 CWH43 DCD DGAT2L6 DMKN DSC1 DSC2 DSC3 DSG1 DSG3 DSP DUOXA1 ELOVL3 ENDOU EPN3 ESRP1
ESRP2 EVPL FAT2 FERMT1 FGFBP1 FLG FLG2 FOXN1 GJB2 GJB3 GJB4 GJB5 GJB6 GPR87 GRHL3 GSDMA HR IFFO2 IL20RB IL36RN IRF6 IRX4 ITGB6 IVL JUP
KLF5 KLK10 KLK13 KLK5 KLK7 KPLCE KPRP KRT1 KRT10 KRT14 KRT15 KRT16 KRT16P3 KRT17 KRT2 KRT25 KRT27 KRT31 KRT33A KRT33B KRT35 KRT5 KRT6A KRT6B KRT6C
KRT71 KRT74 KRT75 KRT77 KRT79 KRT80 KRT83 KRT85 KRTAP1-1 KRTAP1-5 KRTAP16-1 KRTAP26-1 KRTAP3-1 KRTAP4-7 KRTAP9-3 KRTDAP LAD1 LAMA3 LAMB3 LAMC2 LCE1A LCE1B LCE1C LCE1E LCE1F
LCE2A LCE2B LCE2C LCE2D LCE6A LGALS7 LGALS7B LORICRIN LY6D LY6G6C LYPD3 NCCRP1 NECTIN1 NECTIN4 PERP PGLYRP3 PGLYRP4 PI3 PKP1 PKP3 PLA2G2F PLA2G4E PLA2G4F PLCH2 PM20D1
PNLIPRP3 POF1B PPL PPP1R13L PROM2 PRR9 PSAPL1 PSORS1C2 PTHLH RAB25 RARG RHOD RP1-20N18.10 S100A14 S100A7 SACK1B SACK1C SACK1G SACK1H SBSN SCEL SDC1 SERPINA12 SERPINB12 SERPINB13
SERPINB5 SFN SLURP1 SPINK5 SPINT1 SPRR1A SPRR1B SPRR2A SPRR2D SPRR2E SPRR2G SPRR4 SULT2B1 TACSTD2 TCHH TCHHL1 TGM1 TINCR TMEM79 TNS4 TP63 TRIM29 VSIG8 WFDC5 ZNF750

Set: Monilethrix
